# secondary cell septum biogenesis

Organism: Saccharomyces cerevisiae S288C
Source: Gene Ontology annotations
Aspect: biological process
Evidence codes: IGI genetic interaction; IMP mutant phenotype; IPI physical interaction

A cellular process that results in the biosynthesis of constituent macromolecules, assembly, and arrangement of constituent parts of a secondary cell septum following nuclear division.

Genes annotated directly (3):
- AIM44 (Aim44p): involved in, IGI with FKS1 PMID:23468594; IMP PMID:23468594
- CYK3 (Cyk3p): involved in, IGI with INN1 PMID:19528296; IPI with INN1 PMID:19528296
- INN1 (Inn1p): involved in, IGI with CYK3 PMID:19528296; IMP PMID:19528296

Identifier: GO:1990344
Parent terms: is a cellular component biogenesis; is a mitotic cytokinetic process; part of mitotic division septum assembly
